GO term: 2'-deoxyribonucleoside catabolic process
Species: Escherichia coli K-12
Database: Gene Ontology annotations
Description: The chemical reactions and pathways resulting in the breakdown of any one of a family of organic molecules consisting of a purine or pyrimidine base covalently bonded to a sugar deoxyribose (a deoxyribonucleoside).
Identifier: GO:0046121
Synonyms: deoxyribonucleoside breakdown; deoxyribonucleoside catabolic process; deoxyribonucleoside catabolism; deoxyribonucleoside degradation
Parent terms: is a 2'-deoxyribonucleoside metabolic process; is a nucleoside catabolic process
Child terms with annotated genes: deoxyinosine catabolic process (1); deoxyguanosine catabolic process (1); pyrimidine deoxyribonucleoside catabolic process (1)
Aspect: biological process
Evidence codes: IBA biological aspect of ancestor

Genes annotated directly (1):
- deoC (deoxyribose-phosphate aldolase): involved in, IBA

Further genes annotated to more specific terms (2):
- xapA (xanthosine phosphorylase)
- cdd (cytidine/deoxycytidine deaminase)
